cell division
Danio rerio, ZFIN single-gene phenotypes, by affected structure or process

The process resulting in division and partitioning of components of a cell to form more cells; may or may not be accompanied by the physical separation of a cell into distinct, individually membrane-bounded daughter cells.

Identifier: GO:0051301
Parent terms: is a cellular process
Child terms with annotated genes: cytokinesis (7); spermatogonial cell division (1); radial glial cell division in pallium (1); embryonic cleavage (15)
Aspect: biological process

Genes whose perturbation gives this phenotype (16):
- dhx8 (DEAH-box helicase 8): (disrupted) dhx8<hg9/hg9>; y1Tg (EKW) ZDB-PUB-120315-3
- tubgcp3 (tubulin gamma complex component 3): (decreased process quality) tubgcp3<zf3126/zf3126> ZDB-PUB-190611-5
- dync1li2 (dynein, cytoplasmic 1, light intermediate chain 2): (disrupted) TU + MO1-dync1li2 + MO4-tp53 ZDB-PUB-161224-20; (disrupted) TU + MO2-dync1li2 ZDB-PUB-161224-20; (arrested) TU + MO1-dync1li2 ZDB-PUB-161224-20
- mmp23bb (matrix metallopeptidase 23bb): (decreased occurrence) AB + MO1-mmp23bb ZDB-PUB-101115-15; (decreased occurrence) AB + MO2-mmp23bb ZDB-PUB-101115-15
- fbxo5 (F-box protein 5): (absent) fbxo5<x1/x1> ZDB-PUB-130514-1
- mxp: (delayed) mxp<p09batl/p09batl> ZDB-PUB-200422-61
- dync1li1 (dynein, cytoplasmic 1, light intermediate chain 1): (disrupted) TU + MO1-dync1li1 + MO4-tp53 ZDB-PUB-161224-20; (disrupted) TU + MO1-dync1li1 ZDB-PUB-161224-20
- mid1ip1l (MID1 interacting protein 1, like): (process quality) mid1ip1l<t9792/t9792> ZDB-PUB-160312-8
- sec61a1a (SEC61 translocon subunit alpha 1a): (increased occurrence) sec61a1a<c163/c163> (AB) ZDB-PUB-111011-18
- acot13 (acyl-CoA thioesterase 13): (disrupted) WT + MO1-acot13 ZDB-PUB-170214-169
- kl (klotho): (process quality) AB + MO1-kl ZDB-PUB-200910-5
- ccnb1 (cyclin B1): (decreased rate) ccnb1<zf3075/zf3075> ZDB-PUB-190402-8; (decreased rate) ccnb1<tu21/tu21> ZDB-PUB-190402-8; (growth rate) ccnb1<tu21/tu21> ZDB-PUB-190402-8; 2 more
- tert (telomerase reverse transcriptase): (decreased occurrence) tert<hu3430/hu3430> (AB) ZDB-PUB-130201-19
- dchs1b (dachsous cadherin-related 1b): (increased duration) dchs1b<fh275/fh275> ZDB-PUB-150711-1
- chuk (component of inhibitor of nuclear factor kappa B kinase complex): (rate) chuk<p20ad/p20ad> ZDB-PUB-100811-10
- kdm2aa (lysine demethylase 2A a): (asynchronous) kdm2aa<sa9360/sa9360> ZDB-PUB-170815-1

Further genes annotated to more specific terms (17):
aurkb, cdk5rap3, cld, dsy, dusp6, esco2, gnptg, igf2bp3, irag2, nebel, notch3, plk1, racgap1, sass6, slbp2, ybx1, zfyve26
